Organism: Bos taurus
Source: Gene Ontology annotations
Aspect: molecular function
Evidence codes: IEA electronic annotation; ISS sequence or structural similarity

Genes annotated directly (3):
- SLC25A42 (solute carrier family 25 member 42): enables, IEA
- SLC25A41 (solute carrier family 25 member 41): enables, ISS
- SLC17A9 (solute carrier family 17 member 9): enables, IEA

Further genes annotated to more specific terms (7):
SLC25A4 SLC25A6 SLC25A31 LOC530689 SLC25A24 A0A3Q1ME66 SLC25A5

GO term: ADP transmembrane transporter activity
Enables the transfer of ADP, adenosine diphosphate, from one side of a membrane to the other.
Identifier: GO:0015217
Parent terms: is a adenine nucleotide transmembrane transporter activity; is a purine ribonucleotide transmembrane transporter activity
Child terms with annotated genes: ATP:ADP antiporter activity (5); ADP:phosphate antiporter activity (3)
